PLA2G2E (Homo sapiens): relations recorded in curated interaction databases

PLA2G2E interacts with ITGA5 (BioGRID) [PMID 33961781]; MALL (IntAct/BioGRID) [PMID 32296183]; PPP4R2 (BioGRID) [PMID 33961781]; PPP4R3A (BioGRID) [PMID 33961781]; PPP4R3B (BioGRID) [PMID 33961781].